Relations of Homo sapiens DCDC1 in curated interaction databases, through Pathway Commons

DCDC1 interacts with FAT3 (BioGRID) [PMID 33961781]; FAT4 (BioGRID) [PMID 33961781]; GAN (BioGRID) [PMID 26460568]; KRT8 (IntAct/BioGRID) [PMID 30021884]; PCDH7 (BioGRID) [PMID 33961781].